# 1-phosphatidyl-1D-myo-inositol 4,5-bisphosphate metabolic process

Organism: Mus musculus
Source: Gene Ontology annotations
Aspect: biological process
Evidence codes: IDA direct assay; IEA electronic annotation; ISO sequence orthology

The chemical reactions and pathways involving 1-phosphatidyl-1D-myo-inositol 4,5-bisphosphate.

Genes annotated directly (2):
- Pitpnm1 (phosphatidylinositol transfer protein, membrane-associated 1): involved in, IEA; ISO
- Tnfaip8l3 (tumor necrosis factor, alpha-induced protein 8-like 3): involved in, IDA PMID:25242044

Further genes annotated to more specific terms (6):
- Synj1 (synaptojanin 1)
- Pip4k2a (phosphatidylinositol-5-phosphate 4-kinase, type II, alpha)
- Pip4k2c (phosphatidylinositol-5-phosphate 4-kinase, type II, gamma)
- Pip4k2b (phosphatidylinositol-5-phosphate 4-kinase, type II, beta)
- Pitpnc1 (phosphatidylinositol transfer protein, cytoplasmic 1)
- Pitpnm2 (phosphatidylinositol transfer protein, membrane-associated 2)

Identifier: GO:1902633
Synonyms: 1-phosphatidyl-1D-myo-inositol 4,5-bisphosphate metabolism
Parent terms: is a glycerophospholipid metabolic process
Child terms with annotated genes: 1-phosphatidyl-1D-myo-inositol 4,5-bisphosphate catabolic process (1); 1-phosphatidyl-1D-myo-inositol 4,5-bisphosphate biosynthetic process (5)
